protein acetylation
Caenorhabditis elegans, Gene Ontology annotations

The addition of an acetyl group to a protein amino acid. An acetyl group is CH3CO-, derived from acetic [ethanoic] acid.

Identifier: GO:0006473
Synonyms: protein amino acid acetylation
Parent terms: is a protein acylation
Aspect: biological process
Evidence codes: ISS sequence or structural similarity

Genes annotated directly (1):
- sphk-1 (Sphingosine kinase 1): involved in, ISS
